Organism: Homo sapiens
Source: Harmonizome dataset TargetScan Predicted Nonconserved microRNA Targets
Set type: microRNA
Association: target gene-microRNA associations predicted using nonconserved miRNA seed sequences
Measurement: association by computational motif search

Genes (611):
HNRNPUL1, RASL10A, RINT1, SLC37A3, SOX4, CCDC144A, MAPK9, BPY2C, BPY2B, DNAAF19, PTP4A1, GSTM3, FBXL22, SNAP47, A2ML1, CCDC40, KXD1, TMEM64, USP28, ITIH5, MTCL1, PRAMEF8, POTEC, MCOLN1, BPY2,
PERP, NAV3, LRMDA, FLVCR1, CMBL, PJA1, SPOP, PDIA3, SEMA6A, PICALM, TSPAN8, COX5A, PDE7A, C9orf40, ADCY1, YPEL4, CSF2RB, C1orf185, RTL8B, DR1, CES2, MTPAP, ERGIC1, SAR1B, NR2C1,
TEDDM1, LIG3, IL11, GTF3C3, GGT7, IMMP2L, ZNF793, CERK, DRC4, POTEA, CDADC1, NAPG, TCHH, PTPDC1, USP27X, SOX14, RAB13, AK2, ZP4, SFMBT2, SLC16A12, HMGN4, BOD1, DPPA5, MID1,
CAPN7, STARD13, CHCT1, FBXO22, NCOR1, UEVLD, KCTD9, TET2, PLD6, STIL, AQP11, IRF2, POLK, USP14, VSNL1, CLN8, EPCAM, EGR1, TLX2, GATD3, KCNK6, UBA2, NAPEPLD, PLSCR4, FN1,
IL12A, BNC2, ABCB11, LOC643802, BTBD1, RNLS, TBC1D24, RAB40B, WDR76, C2CD2, ENTHD1, GPR19, CLTC, PTPRR, NWD2, LRIT2, HINT2, DHRS9, ASRGL1, ELMOD1, TMEM236, HEMK2, ARHGAP6, CSRNP2, CCDC25,
BCL2L2, CD226, LRP6, MAP1B, RUNX2, PSMC6, ATP10B, PCDH7, TXNDC5, ARHGAP30, TMEM218, TMEM213, DEPP1, DDX3Y, ICA1L, PREPL, GPN1, EIF2AK3, ST6GALNAC3, KIF15, NFE2L3, KIAA0232, ERBB3, TMA16, MCTS1,
NUDT1, FMO5, FOXL2NB, PRICKLE2, B4GALNT2, ODR4, RPL34, SOX6, ENTPD7, SYT6, FAM90A7, MMP16, SMAD4, CYBB, RPL17-C18orf32, SBSPON, PHOX2B, GAD1, ADRA1A, HIC1, NHLH2, ZNF648, TENT5A, NIPA2, GDF6,
CEACAM6, C18orf32, SLC1A1, CENPA, ABCB6, SELL, NEMP2, CXCL14, ANGPT1, TOR3A, AHNAK, HCK, TRIM31, TMCO4, ZNF280D, UFL1, ATP11C, CALU, C8orf34, SELENOT, LMO7, HTATIP2, FAM90A1, MYCT1, GIMAP1,
VN1R1, BTC, ERV3-1, CNKSR3, ENOX2, SLK, GYG1, RAB22A, ZSCAN23, MINAR1, CCDC122, PMP22, TEP1, RALYL, RGS7BP, CYP1B1, ANKRD22, POLA1, SLC5A1, SHE, CPEB1, BIRC2, ZNF154, SRPX2, TPST1,
MPI, ANO6, SELENOS, ZNF266, CARTPT, POLE3, CRHBP, ADGRF5, KCNMA1, SLC38A9, SRSF12, TRMT2B, CCP110, MME, PROCR, POU5F2, TXNIP, MYADML2, CCNY, SCARF1, NBR1, PHKB, FAM171B, GCNT4, TSPAN13,
HCN3, SLC28A3, PTGER3, ZMYND12, ZNF691, PIGR, CYP4Z1, LARP6, SRPK3, NIPAL4, CLMP, DYNC2H1, TRIM44, KLHDC10, SLC35B3, NFKBIL1, DAZL, ARHGAP31, SCAF11, DCUN1D5, TBC1D12, SIRPB1, NRP2, CCR5, LSMEM1,
GYG2, LCLAT1, HDHD2, ANAPC16, SERF1B, SLC39A1, TXNRD1, AIF1, DYNAP, ANKRD54, INTS2, ZNF382, NOLC1, ADCY2, CD300LF, KLF11, EMC8, PPP1R26, STX18, SETBP1, MTCH2, PUDP, GAB4, PDHX, TNFAIP3,
TRMT11, DDX42, TUT4, LOC728392, RFX7, ANKS1B, MYH15, FZD1, SERF1A, PGGT1B, TRIM66, LARS2, ZNF300, TTC23, GCFC2, IDI1, NASP, DUSP16, PCK1, RPL36A, ELAVL2, ADGRE3, AEBP2, ERP44, ZNF354C,
TOMM40L, JPH3, BORA, ZC3H7A, KBTBD13, ZNF10, DORIP1, DOK5, IRGQ, PRR9, CRYZL1, SLC6A14, CALCRL, XKR9, ARL6IP5, COMMD9, DRAP1, AKAIN1, TRARG1, GPR83, BPIFC, CYP2A7, GPN3, GSPT1, POLH,
LYRM2, HYAL4, NDRG2, ACSL4, ANGPTL5, PKHD1L1, MRPL51, SLC19A2, ZCCHC10, RNF150, HAS2, SCML1, RLIG1, TMEM237, SLC67A2, RACGAP1, LATS1, LCE1C, DDX6, PDCD6, UBASH3B, SF3B1, ZNF620, DHX38, STYK1,
P2RX7, GTF3C1, GNL1, ANKMY2, POLR2K, CYP2A13, KCNH5, FBLN1, ZNF268, STK16, CNGB3, CNOT1, AFAP1L2, DACH1, MAPRE2, HHEX, ZNF257, ARHGEF37, DSE, THPO, PTGR1, ZNF605, HNF4G, WDR82, TMPRSS11F,
STAU2, PRELP, BRWD1, LRRC40, DIP2B, EML5, PAM, SMIM7, SSRP1, POFUT3, BACH1, KCNA4, TCAF1, MRPS34, CD80, DECR1, ACACB, HECW1, ST6GALNAC2, EYS, PDLIM5, SEC24A, SUSD5, RIOK1, DCAF12,
RNF169, GNAT1, GNRHR, PDE4B, TUSC1, ERC2, CDK12, ADORA2A, ARMC8, ZSWIM3, CHD7, PCDH10, TOLLIP, MS4A7, ANGPTL1, GLE1, FCGR3A, MCL1, RADX, EXOC4, MPP7, ABCD2, LPIN3, RASSF8, PTPRM,
POLR2F, UFC1, RAB1A, ACBD7, NOL9, FGFBP3, CD200, IL1R1, FOXA1, ATP8A2, NXPH1, VPS54, RASSF10, CD163, MTHFD1L, SCG3, ANKRD34B, GCSAM, RNF217, PRKRA, RELL1, ZSCAN29, GXYLT2, CHN2, ILDR2,
SIRPA, FSHB, SLC25A4, IL7R, GLRB, FAM111A, TIFA, RNMT, RNF170, CC2D2B, KLHL18, ATP7A, DAZ3, HIBADH, EEF1E1, ZCCHC9, TSLIG1, ZNF264, CORO1C, HOGA1, SPZ1, INTS6, SALL2, CENPL, LHFPL4,
MAPK8IP2, SMAP1, DAZ4, VEZT, DAZ1, PLEKHG4B, AHCTF1, SGTB, DRD1, TUSC2, LTAP1, PRPF40A, APOL1, GPKOW, SNED1, IRAK1, SPOCK3, IL1RAP, PTGS1, DAZ2, VEPH1, DPP4, PEX19, SS18, FLCN,
DUSP14, PCSK1, ZNF510, ASPH, TNRC18, SEC11C, IMPG2, LCOR, MAGI1, AMOT, CACYBP, GALR1, FMN1, SLC2A2, ACAT1, PPM1E, FCGR3B, PUS7L, SAE1, SGK2, UQCC1, PDZRN3, OXGR1, ENOSF1, CATSPER2,
TCF19, ERVFRD-1, SLC35E2A, RPS23, UNG, YWHAH-AS1, ZNF146, EXOC3L2, RETSAT, PLA2G12B, PRAMEF12, C2CD5, C1QTNF3, ZNF250, SGCB, ZYG11B, ADGRG6, ADH5, GABRG2, EPHB6, SLC25A29, ABCC10, TMEM87A, AGBL4, EPHB2,
YIPF4, CCR7, LARP4B, TTC31, SGCG, B3GNT5, KNG1, DPP10, HAPLN1, WDR41, SLC4A1AP, ZFYVE9, FGD5, YTHDC2, SERINC3, NCALD, TIMCC, EMP1, RAB15, ESYT2, CRISP3, IQCJ, SLITRK1, MKI67, PAFAH2,
TBC1D9, HS3ST5, YAF2, ASPN, LILRB2, P2RX1, CTSC, NR5A2, PHF24, SLC16A7, PTPRD

Set: hsa-miR-4755-5p
Link: http://www.targetscan.org/cgi-bin/targetscan/vert_70/targetscan.cgi?mirg=hsa-miR-4755-5p
